# Carotid body tumor

Organism: Homo sapiens
Source: Enrichr library Rare Diseases AutoRIF ARCHS4 Predictions
Set type: genes associated with a disease
Resource: https://amp.pharm.mssm.edu/geneshot/

Genes (200):
ILRUN, LACTB, IRAK2, TNS3, TMBIM1, FCGRT, PCK2, CD68, TFE3, GRAMD1A, CFB, TOM1, IL27, PLAUR, ESRRA, CYP27A1, PLCB3, NR1I2, SLC39A14, GRINA, ABTB2, ACOD1, C1QC, PEPD, SQOR,
LGMN, SRC, EPHX1, CD274, PDXK, B4GALT5, TMEM51, SEC61A1, NFKB1, TRAF1, P4HB, PXDC1, TNFAIP2, SOCS3, RAB35, STAB1, MGAT1, NOP9, FOSL2, AKT1S1, CERS2, APOE, NR1H3, PNPLA6, OASL,
MMP9, SLC4A2, DOT1L, XXBAC-BPG116M5.17, SUPT6H, ARHGEF11, SOCS1, SLC15A3, SDF4, SMG5, TICAM1, IL15RA, NAGLU, GAK, ADORA2A, ABCD1, EMILIN2, FURIN, PFKFB3, OSGIN1, MSC, NECTIN2, MAN2B1, GNS, ISY1-RAB43,
TRIP10, PPIF, C3, EHD1, SBNO2, INSIG1, AMPD3, CTSL, NUCB1, TAOK2, SPSB1, EPOP, GRN, RIPK1, IFNGR2, NINJ1, SEC16B, ZDHHC5, RAB20, TGOLN2, METRNL, POR, DRAM1, RRBP1, RASL11A,
ALDH4A1, CHMP4B, SELENOP, ATRN, CD40, TRIM25, SPHK1, CTSZ, LAMP1, SIGLEC1, CLCF1, PROC, INF2, GLUD1, STEAP3, RAB7B, APH1A, GPR84, CREG1, NR1H4, SEPHS2, HEXB, CEBPB, RELB, CLUH,
VAC14, F2, PSAP, AGT, ICAM1, TMEM63B, LAP3, PI4K2B, IER3, C2, BCL3, ACP2, PAH, CCRL2, SLAMF7, SERPINA1, CTSD, MGAT4B, TJP2, MMP19, RAB5C, APOC4-APOC2, PLEKHM2, GJB1, IL1RN,
LILRB4, DHX58, SLC43A3, APOC1, CTSB, PC, MOGS, CLPTM1, FTL, EIF4G1, ABHD12, IL13RA1, OGFR, ATP13A3, C1QA, TPCN1, ASGR2, NFKB2, NIPAL4, SNX9, CXCL3, SERPINF2, CTSA, ARHGEF10L, TNIP1,
TSPAN4, MST1, TMEM127, C4A, ACADVL, SQSTM1, RNF19B, ZC3H12A, UPF1, MINK1, CCR5, SURF4, MAFG, CLCN7, FLVCR2, PIM3, PPARD, ANPEP, PTPN1, GAA, SIRPA, SLCO2B1, MAPKAPK2, USP12, SLC39A7
